Organism: Homo sapiens
Source: ChEA3 tissue library, muscle
Content: genes co-expressed with the factor in samples of this tissue

Co-expressed genes (300):
NKX1-1, GP5, RP11-566K11.2, EFCAB8, BOLA3P2, ABC13-47488600E17.1, BICD1P1, RP11-46D6.4, NDST4, NUTM1, ADAT3, MPC1L, FREY1, ZNF804A, OR10B1P, SPATA31A1, RP11-144C9.1, SPATA31E2P, STX1A, AC016831.6, SPATA31D3, VN1R33P, OR6C4, CT476828.20, PROZ,
MAPK6P2, CTU1, RP11-126O22.8, OR8H1, MARK2P9, CLEC18C, OTOP2, TGIF2P1, NLRP14, ZAN, DSCAM, DUX4L19, ELL2P4, SACK1G, SAGE1, USP17L9P, CARMIL2, UCN2, USP17L6P, SNAI1, RP11-296E7.1, AC005077.14, AC090955.5, NLRP13, USP17L20,
RP11-126O22.7, CNGA2, SLC5A11, LPCAT2BP, U66059.29, VN1R66P, ACTL11P, F8A2, SLC22A24, RP11-107P7.6, RP11-353J17.3, SLC25A1P1, IL17C, SLC22A10, RTL4, PABPC1P13, PABPC1P6, SLC22A8, RP11-211N8.6, OR8J2, OR10G1P, FGL1, HNF4GP1, RP4-597N16.1, UPP2,
CXorf66, ABCD1P5, CLDN10, NPB, ISLR, LUZP2, DCX, TRPM1, HSF5, RP11-287F9.1, AC009263.2, AGGF1P2, DCAF8L2, DRD5P2, POTED, SLC16A2, RP1-172B20.6, ZFRP1, RP11-42L13.3, VASN, KLHL1, GPR25, REXO1L2P, PGAM5P1, OR6C66P,
ADAD1, OR11H12, DUX4L26, TPD52L3, AC112229.1, RBPJP7, OR5M8, LPA, RP11-331G2.6, TSKU, TP53AIP1, AC009299.4, MIPEPP2, CTAGE13P, GUCY2GP, WDR64, RP11-391J13.1, CASR, NOL8P1, HCFC2P1, OR51A4, SPATA31D1, NEUROD4, SLC22A14, OR12D2,
CUBNP3, C13orf42, FMO8P, RTL9, TKTL2, CT47A11, TBC1D29P, CUBNP1, OR2J1, OTOR, OR52A1, SSX6P, RNF6P1, NXF2B, OR4C11, GRID2, RP11-748H22.2, AC009091.1, GPRC6A, PSG7, TLK1P1, SMC1B, TRIM67, RP11-497J7.4, SH2D4B,
GUCY2F, DLX2, CT476828.21, CT476828.5, OR5D3, GALR2, RP11-460G11.2, BRD7P1, IL1RAPL2, IL11, SCN10A, OPALIN, SUN5, SALL4P2, NPPC, IL17A, CBARP, SLC12A3, WI2-2373I1.1, VN2R3P, AC079355.1, CCER1, ZP4, RP11-14J7.7, CHRNA4,
RP11-466J24.1, SNORC, CHRNB3, TAS2R16, CDX4, FHAD1, GOLGA8K, TCHHL1, LOC440461, FOXD4, AC005281.1, GAD2, TRIM60, OR4K1, MYO5BP2, LRRC37A11P, PSG6, TEX15, MROH2B, GLIS1, FBXO43, SAMD11, PADI3, CSMD2, FMO10P,
CH17-13I23.1, OR4A46P, FAM90A12, MZB1, ADAM29, GOLGA8F, TDRD5, SNX19P1, RP11-526D8.7, TMEM59L, BCRP2, SPATA31D2P, SPOCK3, KCNH3, SLC20A1P1, RP11-498M14.1, PRR35, AC092646.1, BOD1L2, ADGRG2, PSG8, OR52E4, BARX2, MAGEB4, AC125634.1,
MAGEC1, SPZ1, NCAN, LRRC15, ACTR3BP5, RP11-216M21.9, POU6F2, GABRG2, FAM180A, RP11-56P9.10, EXOC7P1, DMRTA2, GABRQ, AC008132.13, OR4G3P, OR4A21P, CCR6, RP13-977E11.1, DCHS2, SEMG2, XKR7, UGT2A1, MARK2P4, SMG9, GPN2,
RP11-15H7.2, GATD1, CYP27B1, SPATA31A6, RBPJL, OR51A7, C4orf50, TEX13D, GABRA1, ST8SIA3, MTCO3P1, PCNX3, FGFRL1, USP17L22, TOPAZ1, SFTPB, TRIM60P13, TMEM184B, HYDIN, ZNF92P2, ROCK1P1, RFX4, BCL3, SLC5A10, TMEM239,
REXO1L1P, LRIT2, OPRD1, ZNF72BP, TTC39DP, FAM110D, DSG4, CDC27P1, AC004840.8, JAKMIP2, UGT8, CAMK4, CLUHP4, PRLH, GTF3AP6, ABCA13, OR5T1, GABRA6, ANGPT4, PCSK5, CNTNAP4, RP13-238N7.2, CFAP65, OR2H1, GABRG3

Transcription factor: FOXD4L3 (forkhead box D4 like 3)
